Tight Junction Organization (GO:0120193)
Homo sapiens, Enrichr library GO Biological Process 2026

Set type: genes annotated to a Gene Ontology biological process
Resource: http://www.geneontology.org/

Genes (10):
- ACTG1 (actin gamma 1)
- CLDN19 (claudin 19)
- MPDZ (multiple PDZ domain crumbs cell polarity complex component)
- CLDN18 (claudin 18)
- CRB3 (crumbs cell polarity complex component 3)
- CLDN5 (claudin 5)
- CLDN12 (claudin 12)
- PATJ (PATJ crumbs cell polarity complex component)
- CLDN11 (claudin 11)
- DSG3 (desmoglein 3)
